Organism: Homo sapiens
Source: PathWhiz, Enrichment Map gene sets

Genes (21):
- MSMO1 (methylsterol monooxygenase 1)
- ACAT2 (acetyl-CoA acetyltransferase 2)
- IDI1 (isopentenyl-diphosphate delta isomerase 1)
- FDPS (farnesyl diphosphate synthase)
- PMVK (phosphomevalonate kinase)
- SQLE (squalene epoxidase)
- MVD (mevalonate diphosphate decarboxylase)
- CYP51A1 (cytochrome P450 family 51 subfamily A member 1)
- HSD17B7 (hydroxysteroid 17-beta dehydrogenase 7)
- HMGCR (3-hydroxy-3-methylglutaryl-CoA reductase)
- GGPS1 (geranylgeranyl diphosphate synthase 1)
- NSDHL (NAD(P) dependent 3-beta-hydroxysteroid dehydrogenase NSDHL)
- SC5D (sterol-C5-desaturase)
- LSS (lanosterol synthase)
- EBP (EBP cholestenol delta-isomerase)
- MVK (mevalonate kinase)
- TM7SF2 (transmembrane 7 superfamily member 2)
- DHCR24 (24-dehydrocholesterol reductase)
- LIPA (lipase A, lysosomal acid type)
- FDFT1 (farnesyl-diphosphate farnesyltransferase 1)
- SOAT1 (sterol O-acyltransferase 1)

Pathway: Hypercholesterolemia
Identifier: PW000221
